# normal cellular trehalose level during cellular response to oxidative stress

Organism: Schizosaccharomyces pombe
Source: PomBase single-locus phenotype annotations

A cell phenotype observed in the vegetative growth phase of the life cycle in which the amount of trehalose measured in a cell is normal (i.e. indistinguishable from wild type) when the cell is subject to oxidative stress.

Genes whose perturbation gives this phenotype (2):
- pap1 (DNA-binding transcription factor, oxidative stress-responsive Pap1/Caf3): pap1delta (deletion, Substance quantification) PMID:12855726
- atf1 (Atf-CREB family transcription factor Atf1): atf1delta (deletion, Substance quantification) PMID:12855726

Identifier: FYPO:0003462
Synonyms: normal cellular trehalose level during cellular response to oxidative stress during vegetative growth; normal cellular trehalose level during oxidative stress response
Parent terms: is a normal cellular trehalose level
